Disease: combined D-2- and L-2-hydroxyglutaric aciduria
Species: Homo sapiens
Database: Rat Genome Database disease ontology annotations
Description: A 2-hydroxyglutaric aciduria characterized by neonatal-onset encephalopathy with severe hypotonia, intractable seizures, respiratory distress, and lack of psychomotor development resulting in early death that has material basis in homozygous or compound heterozygous mutation in the SLC25A1 gene on chromosome 22q11.21.
Identifier: DOID:0111619
Synonyms: combined D-2-hydroxyglutaric acidemia and L-2-hydroxyglutaric acidemia; combined D-2-hydroxyglutaric aciduria and L-2-hydroxyglutaric aciduria; combined D,L-2-hydroxyglutaric aciduria; D2L2AD; D,L-2-HGA; D,L-2-hydroxyglutaric acidemia
Parent terms: is a 2-hydroxyglutaric aciduria; is a autosomal recessive disease
Evidence codes: IAGP association of genotype and phenotype

Genes annotated directly (1):
- SLC25A1 (solute carrier family 25 member 1): IAGP from ClinVar; IAGP from OMIM; IAGP from ClinVar PMID:23393310; 1 more
